very-low-density lipoprotein particle clearance
Homo sapiens, Gene Ontology annotations

The process in which a very-low-density lipoprotein particle is removed from the blood via receptor-mediated endocytosis and its constituent parts degraded.

Identifier: GO:0034447
Synonyms: VLDL clearance
Parent terms: is a plasma lipoprotein particle clearance
Aspect: biological process
Evidence codes: IBA biological aspect of ancestor; IDA direct assay; IEA electronic annotation; IMP mutant phenotype; ISS sequence or structural similarity

Genes annotated directly (5):
- APOA5 (apolipoprotein A5): involved in, IDA PMID:15178420
- APOE (apolipoprotein E): involved in, IDA PMID:1917954; IDA PMID:2762297; IDA PMID:7683668; IMP PMID:9649566
- LPL (lipoprotein lipase): involved in, IEA; ISS PMID:15178420
- VLDLR (very low density lipoprotein receptor): involved in, IDA PMID:8083232
- APOC1 (apolipoprotein C1): involved in, IDA PMID:15576844; IBA
